Organism: Rattus norvegicus
Source: Gene Ontology annotations
Aspect: molecular function
Evidence codes: IBA biological aspect of ancestor; IEA electronic annotation; ISO sequence orthology; ISS sequence or structural similarity

Genes annotated directly (4):
- Ing3 (inhibitor of growth family, member 3): enables, ISO
- Kat5 (lysine acetyltransferase 5): enables, IBA; ISO
- Kat6a (lysine acetyltransferase 6A): enables, IEA; ISO
- Kat8 (lysine acetyltransferase 8): contributes to, ISS; ISO | enables, IBA; IEA; ISO

Shown not to apply (4):
- Ing4 (inhibitor of growth family, member 4): contributes to, ISO
- Jade1 (jade family PHD finger 1): contributes to, ISO
- Jade2 (jade family PHD finger 2): enables, ISO
- Kat7 (lysine acetyltransferase 7): enables, ISS; ISO

GO term: histone H4K16 acetyltransferase activity
Catalysis of the reaction: acetyl-CoA + histone H4 L-lysine (position 16) = CoA + histone H4 N6-acetyl-L-lysine (position 16). This reaction represents the addition of an acetyl group to the lysine at position 16 of histone H4.
Identifier: GO:0046972
Synonyms: histone acetylase activity (H4-K16 specific); histone acetyltransferase activity (H4-K16 specific); histone lysine acetyltransferase activity (H4-K16 specific)
Parent terms: is a histone H4 acetyltransferase activity
